microRNA set: nucleotide-excision repair, DNA duplex unwinding (GO:0000717)
Species: Homo sapiens
Database: miEAA, GO Annotations indirect mature

microRNAs (3):
hsa-miR-215-5p, hsa-miR-192-5p, hsa-miR-186-5p
